GO term: karyomere membrane fusion
Species: Danio rerio
Database: Gene Ontology annotations
Description: Process whereby karyomere membranes fuse during interphase to form a single lobed nucleus.
Identifier: GO:0061472
Parent terms: is a organelle membrane fusion; is a mitotic cell cycle process; part of mitotic nuclear membrane reassembly
Aspect: biological process
Evidence codes: IBA biological aspect of ancestor; IMP mutant phenotype

Genes annotated directly (1):
- bmb (brambleberry): acts upstream of or within, IMP PMID:22863006 | involved in, IBA
